Organism: Homo sapiens
Source: Harmonizome dataset GeneRIF Biological Term Annotations
Set type: biological term
Association: gene-biological term associations from literature-supported statements describing functions of genes
Measurement: association by literature curation

Genes (10):
BAX, CASP8, CCM2, FADD, JUN, NTRK1, PRKCE, RIPK1, STK25, TNFSF12

Gene list: deathsignaling
